Organism: Homo sapiens
Source: ChEA3, Enrichr query co-occurrence library
Content: the 300 genes that most often appear with the factor in gene lists submitted for enrichment analysis

Co-occurring genes (298):
EGR1, NCOA3, HOOK2, PXDN, LRIG1, BHLHE40, PDPK1, PTP4A3, CHD6, HHAT, SOX4, DDR2, TRAF3, DDIT4, MYC, CITED2, ID2, CELSR1, BTG2, ITM2C, AURKB, ID3, POLR1G, DUSP6, SERPINB8,
NFIB, CDKN1A, HECA, FZD9, PCDHB16, PHLDA1, PRNP, CTDSP2, EFNB2, TXNIP, FANCA, ZFP90, DUSP12, MRTFA, FOS, CCNG2, F2R, JUN, SMIM29, GNPDA1, FBXO32, COLEC11, TCF7L2, POLR1B, DNPEP,
EFNA2, KDM5B, THBS1, PIGU, ARID5B, NREP, NDRG1, STAT1, ETS1, DPYSL2, HOOK1, POPDC1, FADS1, SULF2, GATD3, DUSP4, SSBP2, JUNB, ID1, MLF2, SATB1, NPPC, VSIG2, CACNA1A, GADD45B,
ABCA1, GDF15, KCTD15, HOOK3, YPEL2, PGF, KLF6, TRPS1, VEGFA, CCND1, NEDD9, MTSS1, SMAD7, CADPS2, MEIS1, BACH2, AKAP12, RHOB, PDCD4, RGS2, HMGB2, GTPBP4, NEDD4L, CHEK2, ARRDC3,
ATF3, NFIX, LRATD2, CXCR4, INSIG1, RORA, SBK1, ENAH, MARCKSL1, BCL11A, TUBA1A, IGFBP5, FLNB, DHX8, ZFHX3, KLF10, KLHL24, HNRNPU, AUTS2, PTCH1, TRIB1, ARL4C, VIM, CHD7, ZNF7,
TRIB3, ZFP30, PFKFB3, TSC22D3, SGK1, TPM1, PIK3IP1, ADD3, ETV5, IGFBP4, SOCS3, ENC1, FEM1C, IRS1, DHRS3, RRM2, SOAT2, CIRBP, RND3, FOSB, DLEC1, SRCAP, CEBPD, ZKSCAN1, MAFB,
MEX3B, PKN1, FGFR1, RNF144A, NFIL3, H1-0, CCN2, SGK3, NR4A2, AGO4, KLF2, ZFP36L1, EPAS1, PBX3, FNDC3B, ASNS, EGR2, FKBP5, SETBP1, POLR2D, MEIS2, MLLT3, MELTF, OSER1, SOX11,
NCALD, NFYA, TGIF1, PBX1, LPAR1, PIK3R3, PITRM1, KLF11, IFIT3, LCOR, E2F2, CCNE2, MCM7, FASN, NFKBIA, SALL2, ASAP1, B3GNT2, TSC22D1, ST3GAL1, PLEC, SLC38A2, VGLL4, PRC1, SERPINH1,
MMP11, LY6E, DPYSL3, BAMBI, KMT2A, ZFHX4, CA2, IER2, FZD2, PIK3R1, LAPTM4B, ZBTB20, LMNB1, GSE1, ECT2, GADD45A, SOX9, MYCN, PELI2, BBX, NELL2, MEX3A, TCF12, TFDP2, ZFP41,
IGSF3, HEY1, ANTXR2, FOSL2, NR1D2, TRAF4, SOCS2, MYLIP, FN1, PRKCSH, ZBTB10, ZNF3, MTHFD2, MXD1, KLF13, PLPPR3, PMEPA1, MCM6, ARID1A, NAV2, SLC1A4, ATAD2, VWF, CCND2, MKI67,
BTG1, IRF1, HUNK, TP53INP1, PTPRS, ARID3A, KDM6B, KIF26B, FRMD4A, MSRB2, NFIA, FAT1, UPP1, ID4, GADD45G, NR4A1, AHNAK, PPP1R15A, PLPP3, TINAGL1, ATAD2B, IFIT2, ITGA6, TIA1, TIMP3,
PATZ1, WSB1, ZMIZ1, CSRNP2, CBLB, DDAH2, SLC38A1, CENPF, PTPRF, EZH2, COL1A1, ZFP36L2, MYCBP2, RGS16, EPRS1, CAMK1D, LOXL2, LEF1, CDKN1B, IRS2, ZFP62, MBNL2, SQLE

Transcription factor: ZNF250 (zinc finger protein 250)
